Organism: Bos taurus
Source: Gene Ontology annotations
Aspect: biological process
Evidence codes: ISS sequence or structural similarity

Genes annotated directly (2):
- STAT5A (signal transducer and activator of transcription 5A): involved in, ISS
- STAT5B (signal transducer and activator of transcription 5B): involved in, ISS

Further genes annotated to more specific terms (49):
FGFR4, BMP5, DGKQ, FANCD2OS, CGA, SNAI2, IFNG, APOE, SCAP, SREBF2, PAQR3, GH1, SIRT1, ARV1, INSIG1, STAR, KCNMA1, ASAH1, CYP7A1, APOA1, PROX1, CSN1S1, SNAI1, FGF19, LOC100126230,
EGR1, SPSB1, BGLAP, PRKACA, LDLR, BMP6, LPCAT3, NR1D1, WNT4, ERLIN1, GNAI1, CLCN2, TTC39D, FSHB, MBTPS2, DKK3, GPRC6A, ERLIN2, MARCHF6, AQP8, ACADVL, TTC39B, SREBF1, FGF1

GO term: regulation of steroid metabolic process
Any process that modulates the frequency, rate or extent of the chemical reactions and pathways involving steroids.
Identifier: GO:0019218
Synonyms: regulation of steroid metabolism
Parent terms: is a regulation of lipid metabolic process
Regulates: regulates steroid metabolic process
Child terms with annotated genes: regulation of glucocorticoid metabolic process (5); regulation of aldosterone metabolic process (6); negative regulation of steroid metabolic process (13); positive regulation of steroid metabolic process (19); regulation of steroid biosynthetic process (42); regulation of cholesterol metabolic process (23)
